SERPINA3
Homo sapiens, Harmonizome dataset Pathway Commons Protein-Protein Interactions

serpin peptidase inhibitor, clade A (alpha-1 antiproteinase, antitrypsin), member 3. The protein encoded by this gene is a plasma protease inhibitor and member of the serine protease inhibitor class. Polymorphisms in this protein appear to be tissue specific and influence protease targeting. Variations in this protein's sequence have been implicated in Alzheimer's disease, and deficiency of this protein has been associated with liver disease. Mutations have been identified in patients with Parkinson disease and chronic obstructive pulmonary disease. [provided by RefSeq, Jul 2008] (NCBI Entrez Gene Database, 12)

Link: http://www.ncbi.nlm.nih.gov/gene/12
Set type: interacting protein
Association: protein-protein associations from low-throughput or high-throughput protein-protein interaction data
Measurement: association by data aggregation

Genes (83):
ABCC5, ADAMTS4, ADH1B, APP, ATP6V0A1, ATP6V1A, ATP6V1B1, ATP6V1B2, ATP6V1C1, ATP6V1D, ATP6V1E1, ATP6V1G1, ATP6V1H, BANF1, CD63, CD9, CELA1, CHMP1A, CHMP1B, CHMP2B, CHMP3, CHMP4B, CHMP5, CMA1, CTRB1,
CTRC, CTRL, CTSD, CTSG, DNAJC1, DNAJC13, DNAJC5, ELANE, ERBB2, F5, FLOT1, FTH1, GBA1, GGH, GNB1, HOXB1, IST1, KLK2, KLK3, KLK4, LAMC3, LAMP1, LAMP2, LAMTOR1, LMNB1,
LRP1, MITD1, MMP1, MST1, MYO1B, MYO1D, MYO3B, MYOF, NCSTN, NFKB1, PKP4, PLBD1, POLA1, POLR1H, PSMA3, RAB22A, RAB35, RALB, RRAS, S100A11, SCARB2, SGCD, SLC35F6, STOM, STX8,
TACSTD2, TFRC, TM9SF1, TMEM192, TMOD3, VAMP7, VAMP8, VTI1B
